Regulator (lncRNA or gene): LATS2-AS1-001
Species: Homo sapiens
Database: LncTarD

Positively regulated targets (1):
- LATS2 (large tumor suppressor kinase 2): Gastric cancer, interact with protein, cell migration(+);cell invasion(+);cell viability(+); PMID 32514249

Negatively regulated targets (2):
- Cyclin D1: Gastric cancer, cell migration(+);cell invasion(+);cell viability(+); PMID 32514249
- YAP1 (Yes1 associated transcriptional regulator): Gastric cancer, phosphorylation, cell migration(+);cell invasion(+);cell viability(+); PMID 32514249
